# gonad development (GO:0008406)

Organism: Drosophila melanogaster
Source: FlyEnrichr library GO Biological Process GeneRIF
Set type: genes linked to the term through PubMed papers that mention both

Genes (14):
- 192347
- aub (aubergine)
- bam (bag of marbles)
- BigH1 (Histone H1 variant BigH1)
- chic (chickadee)
- eyg (eyegone)
- Lmx1a (LIM homeobox transcription factor 1 alpha)
- mir-125 (mir-125 stem loop)
- mir-980 (mir-980 stem loop)
- Mlh1 (Mlh1)
- N (Notch)
- Rbfox1 (RNA-binding Fox protein 1)
- Wnt4 (Wnt oncogene analog 4)
- Wnt6 (Wnt oncogene analog 6)
